GOBP_REGULATION_OF_PROTEIN_LOCALIZATION
Homo sapiens, MSigDB 2026.2.Hs, GO biological process

regulation of protein localization

Exact source: GO:0032880

Members (828):
AACS, AAK1, ABAT, ABCA12, ABCA2, ABCA7, ABCC8, ABCG1, ABHD17A, ABHD17B, ABHD17C, ABI3, ABLIM3, ACD, ACHE, ACSL3, ACSL4, ACTB, ACTN2, ADAM10, ADAM22, ADAM8, ADAM9, ADCY10, ADCY5,
ADCY8, ADCYAP1, ADORA2A, ADRA2A, ADRA2C, ADTRP, AGR2, AKAP5, AKT1, AKT2, ALDH7A1, ALDOA, ALOX5, AMOTL2, ANG, ANK3, ANKRD1, ANKRD13A, ANP32B, ANXA13, AP2B1, AP2M1, APBB1, APBB3, APC,
APOD, APOE, APP, APPL1, AR, ARF6, ARFIP1, ARHGAP44, ARHGEF16, ARIH2, ARRB1, ASPH, ATG13, ATP13A2, ATP2B4, ATP2C1, ATP5IF1, AURKB, B3GAT3, BAD, BAG3, BAG4, BAIAP3, BAP1, BARD1,
BCAP31, BCL2L1, BDNF, BICD1, BLK, BMAL1, BMP4, BMP6, BMP8A, BMPER, BNIP3L, BORA, BRSK2, BSG, BTF3, BYSL, C11orf65, C1QTNF3, C2CD2L, C2CD5, C9orf72, CABP1, CACHD1, CACNA2D1, CACNB4,
CACNG2, CACNG4, CAMK1, CAMK2A, CAMK2B, CAMK2D, CAMK2G, CAMP, CAPN10, CARD10, CARTPT, CASP3, CASR, CAV3, CCDC66, CCDC88A, CCL5, CCN3, CCT2, CCT3, CCT4, CCT5, CCT6A, CCT7, CCT8,
CD200, CD2AP, CD33, CD36, CD38, CD81, CDH1, CDH2, CDK1, CDK16, CDK2, CDK5, CDK5RAP3, CDK9, CDKN2A, CELA2A, CELSR2, CEMIP, CENPQ, CEP120, CEP128, CEP131, CEP135, CEP250, CEP290,
CEP295, CEP72, CFL1, CHGA, CHP1, CHP2, CHRM1, CIB1, CLDN18, CLIP3, CLN3, CLOCK, CLTC, CNPY4, CNST, COMMD1, COPS9, CORO2B, CPAP, CPLX1, CPT1A, CREBBP, CRIPT, CROCC, CSK,
CSNK1E, CSNK2A2, CTNNA1, CTNNB1, CTNND1, CTSD, CYP51A1, DAB2, DAG1, DDRGK1, DERL2, DERL3, DISP1, DLG1, DMAP1, DMTN, DNAJA1, DNAJB2, DNAJB6, DNAJC1, DNM1L, DOC2B, DPH3, DPP10, DRC4,
DRD2, DRD3, DRD4, DSC2, DSG1, DSG2, DSG3, DSP, DTX3L, DVL1, DVL3, DYNLL1, DZIP1, DZIP1L, ECT2, EDEM1, EDEM2, EDN1, EDNRA, EFCAB7, EFNA5, EGF, EGFR, EIF2AK3, EIF4G1,
EIPR1, EMD, ENSA, ENTR1, EP300, EPB41, EPB41L2, EPB41L3, EPHA2, EPHA3, EPHA5, EPHB2, ERBB2, ERLEC1, ERP29, EXPH5, EZR, F2, F2R, F2RL1, FAM170A, FAM3D, FAM76B, FBXW7, FERMT1,
FERMT2, FFAR1, FGA, FGB, FGG, FKBP1A, FLNA, FOXA2, FOXO1, FRAT1, FRMD4A, FYN, FZD5, FZD9, G6PC2, GABARAP, GAPVD1, GAS6, GBP1, GCG, GCK, GDI1, GDI2, GHRH, GHRL,
GHSR, GIP, GIPR, GIT1, GLUD1, GLUL, GNAI1, GNAO1, GNAS, GNAZ, GNL3, GNL3L, GOLPH3, GOLPH3L, GOPC, GPC1, GPC2, GPC3, GPC4, GPC5, GPC6, GPD1L, GPER1, GPLD1, GPM6B,
GPR137B, GPRC6A, GPSM2, GRIPAP1, GRK2, GSK3A, GSK3B, GSN, GZMB, HADH, HAX1, HCAR2, HCLS1, HDAC3, HFE, HLA-DRB1, HMGCR, HNF1A, HNF4A, HPCA, HPS4, HRAS, HSP90AA1, HSP90AB1, HSPA1L,
HSPA8, HTRA2, HUWE1, HYAL2, ICE1, IDH2, IER3IP1, IFI27, IFNG, IFT27, IGF1, IL12A, IL12B, IL13, IL1A, IL1B, IL6, IL6R, IL6ST, ILRUN, INHBB, INPP5K, INPPL1, INS, IPO5,
IPO7, IQSEC2, IRS1, IRS2, ISL1, ITGA3, ITGAM, ITGB1, ITGB1BP1, ITGB2, ITGB3, JAGN1, JAK1, JAK2, JUP, KAT7, KCNA5, KCNAB2, KCNB1, KCNE1, KCNJ11, KCNK16, KDM1A, KHDC3L, KIAA0586,
KIF20B, KIF5B, KLF7, KRT20, KRT5, LAMA1, LAMB1, LAMC1, LAMTOR1, LAMTOR5, LARGE1, LARP7, LATS1, LATS2, LCP1, LDLRAP1, LEP, LEPROT, LGALS13, LGALS3, LGI1, LILRB4, LIMK2, LINC01134, LMAN1,
LNCPRESS1, LRP1, LRP4, LRRC15, LRRC8A, LRRK2, LYPLA1, LYPLAL1, LZTFL1, MACROH2A1, MAP1A, MAP2, MAP2K1, MAPK8, MAPRE1, MAPT, MARK3, MARK4, MAVS, MCRS1, MCU, MDFIC, MDM2, MEAK7, MEPCE,
MESD, MEST, MFHAS1, MGAT3, MICALL2, MIDN, MIEF1, MIEF2, MIR128-1, MIR146A, MIR148A, MIR199A1, MIR199B, MIR19A, MIR19B1, MIR223, MIR29B1, MIR30C1, MIR520B, MIR520E, MIR766, MIR93, MLLT6, MLXIPL, MMD,
MMD2, MMP14, MRAP, MRAP2, MRGPRE, MSN, MTCL1, MTNR1B, MTOR, MUSK, MYH10, MYO18A, MYRIP, NACA, NADK, NDEL1, NECAB2, NEDD4L, NEDD9, NETO1, NETO2, NEUROD1, NF2, NFKBIA, NGFR,
NKD2, NKX3-1, NKX6-1, NLGN2, NLRP5, NMD3, NMT1, NMU, NNAT, NOS2, NPEPPS, NPFF, NPM1, NR0B2, NR1D1, NR1H3, NR1H4, NRXN1, NSFL1C, NUMA1, NUMB, NUP58, NUP62, NVL, OAZ1,
OAZ2, OAZ3, OGT, OLFM1, OOEP, OPRM1, OR51E2, ORMDL3, OS9, OSBP, OTUD7B, OXCT1, P3H1, PAK1, PARD6A, PARK7, PARL, PARP1, PARP9, PCK2, PCM1, PCNT, PDCD10, PDE1C, PDE8B,
PDPK1, PDX1, PDZK1, PECAM1, PER2, PGRMC1, PIAS1, PIAS4, PICALM, PICK1, PID1, PIK3CA, PIK3R1, PIK3R2, PIM3, PIN1, PINK1, PINX1, PKDCC, PKP1, PKP3, PLA2G1B, PLA2G6, PLEKHM2, PLK1,
PLK3, PLS1, PML, POFUT3, POFUT4, POLR1A, PPARD, PPARG, PPFIA1, PPIA, PPID, PPM1F, PPP1R9B, PPP2R5A, PPP3CB, PRKAA1, PRKAA2, PRKACA, PRKACB, PRKACG, PRKCA, PRKCD, PRKCE, PRKCH, PRKCI,
PRKD1, PRKG2, PRKN, PRNP, PRP4K, PRR5L, PSMD9, PTCH1, PTPN1, PTPN14, PTPN23, PTPN9, PYHIN1, RAB11A, RAB11B, RAB11FIP1, RAB11FIP2, RAB11FIP3, RAB11FIP5, RAB14, RAB23, RAB29, RAB38, RAB8A, RAB9A,
RABGAP1L, RAC1, RAC2, RACK1, RAMP3, RAN, RANGAP1, RANGRF, RAP1A, RAPGEF3, RAPGEF4, RBM22, RBP4, RDX, REST, RFX3, RFX6, RHBDF1, RHBDF2, RHOG, RHOQ, RHOU, RIC3, RIPOR1, RIPOR2,
RNF31, RNF4, ROCK2, RPH3AL, RSAD2, RSC1A1, RSL1D1, RTN4, RUFY3, RXRA, SAA1, SAE1, SAPCD2, SCFD1, SEPTIN12, SEPTIN8, SERGEF, SESN2, SETD2, SFN, SH3GLB1, SH3TC2, SHH, SHISA6, SIAH3,
SIGMAR1, SIN3A, SIRT3, SIRT4, SIRT6, SIRT7, SLC12A2, SLC16A1, SLC25A22, SLC26A4, SLC2A2, SLC30A1, SLC30A8, SLC5A3, SLC8B1, SLC9B2, SMAD3, SNAP25, SNCA, SNX12, SNX3, SNX33, SORBS1, SORL1, SOX4,
SP100, SPI1, SPIDR, SPTBN1, SQSTM1, SREBF1, SREBF2, SRI, SRRM3, SSH1, SSTR5, STAC, STAC2, STAC3, STOM, STX10, STX1A, STX3, STX4, STX6, STXBP4, SUFU, SUMO1, SUMO3, SUMO4,
SVIP, SWAP70, SYBU, SYT11, SYT4, SYT7, SYTL4, TARDBP, TAX1BP3, TCAF1, TCAF2, TCF7L2, TCP1, TENM1, TERF1, TERF2, TERT, TESK1, TFAP2B, TFRC, TGFB1, TGFB2, TGFB3, TLR2, TLR4,
TM2D3, TM7SF3, TMBIM1, TMED10, TMEM108, TMEM181, TMEM231, TMEM35A, TMEM59, TMEM97, TMEM98, TNF, TNFAIP6, TOMM7, TOMM70, TOR1A, TPR, TRAF6, TRAPPC12, TREM2, TRIM17, TRIM22, TRIM25, TRIM28, TRIM40,
TRIM46, TRIM5, TRIM67, TRPA1, TRPM4, TRPM5, TSG101, TTBK2, TUNAR, TYK2, TYROBP, UBAC2, UBE2D3, UBE2G2, UBE2J1, UBE2J2, UBE2L3, UBL4B, UBL5, UBR5, UBXN2B, UCN3, UCP2, UFL1, UFM1,
UHMK1, UNC13B, UQCC2, USP17L2, USP36, USP7, USP8, VAMP2, VAMP4, VCL, VCP, VCPIP1, VEGFA, VEGFC, VIL1, VIM, VIP, VPS11, VPS26B, VPS28, VPS35, VPS4A, VRK1, VTI1B, WDPCP,
WLS, WNK1, WNK3, WNK4, WNT3A, WNT5A, WNT7A, WRAP53, WWTR1, XBP1, XIRP2, XPO4, YAP1, YOD1, YWHAB, YWHAE, YWHAG, YWHAZ, ZBED6, ZC3H12A, ZDHHC2, ZDHHC5, ZDHHC7, ZDHHC8, ZFAND1,
ZIC1, ZMYND8, ZPR1
